Set: negative regulation of cellular process (GO:0048523)
Species: Caenorhabditis elegans
Database: WormEnrichr library GO Biological Process AutoRIF Predicted zscore
Set type: genes predicted for the term from their co-expression with genes already linked to it

Genes (200):
tag-180, toe-4, K10C3.4, mgl-3, acy-2, ncx-4, unc-79, sul-2, Y54G2A.26, daf-19, let-526, gar-2, dop-5, glb-25, miz-1, glc-3, jip-1, unc-14, ctbp-1, tbc-8, ckr-2, sax-3, ddr-2, olrn-1, dpy-21,
nhl-3, frm-3, amt-3, sax-7, unc-70, pkc-1, daf-5, M03C11.1, egl-2, abts-3, mpz-1, zfp-1, ldb-1, zoo-1, ceh-6, Y43F8C.3, nrsn-1, F33G12.6, sad-1, lad-2, anoh-2, K09F5.6, F54G2.1, inx-1, Y39G10AR.11,
Y97E10AR.1, egl-10, zfh-2, pll-1, unc-33, H10E21.5, marc-5, dyn-1, rgs-6, gpa-7, sulp-1, frm-8, F54C8.6, cha-1, plc-1, W05H12.1, unc-18, gogo-1, nhr-1, Y53F4B.12, mapk-15, hda-4, tol-1, unc-77, sup-37,
daf-3, egl-27, ptp-1, sipa-1, pitp-1, ccb-1, gpcp-1, magi-1, kcnl-1, nlr-1, set-16, C29H12.6, cls-3, ptp-3, Y64G10A.7, tyra-3, unc-7, plx-2, F53C3.5, cam-1, unc-1, unc-9, ida-1, nhr-4, trp-2,
pde-1, unc-16, dip-2, vab-1, sol-1, nhr-6, T28B11.1, rga-6, rbf-1, T28D6.5, lgc-56, C03H5.6, F10E7.9, jnk-1, W03G11.4, twk-2, K05F1.6, vab-3, dgk-3, sma-9, zag-1, syg-1, bug-1, unc-2, qui-1,
unc-10, DH11.5, lin-59, che-12, F28E10.1, alr-1, unc-41, lgc-39, wdfy-3, prhg-1, dmsr-8, unc-26, ubc-17, ZK287.1, T04C9.1, cfi-1, slo-1, Y50D7A.8, unc-53, nca-2, nrx-1, grk-1, gpb-1, trk-1, F54C9.7,
fmil-1, cdka-1, lin-14, M02E1.1, ten-1, pac-1, shw-1, arcp-1, ptl-1, dgk-1, cab-1, nep-11, syd-1, seb-3, F54E4.3, rgs-1, mfsd-6, glb-24, B0198.3, jac-1, dgk-5, mig-38, vab-15, pde-3, cpna-5,
cah-6, rimb-1, aex-3, clh-2, daf-1, unc-73, max-1, madd-4, F26F12.3, madd-2, H01G02.3, gbb-1, rpm-1, rpi-2, cest-19, snx-27, spc-1, unc-103, cbp-1, unc-44, R04E5.8, unc-80, ilcr-1, Y73F8A.5, dop-2
